Organism: Mus musculus
Source: Alliance of Genome Resources disease annotations
Evidence codes: IEA electronic annotation; TAS traceable author statement

Associated genes (1):
- Clp1 (CLP1, cleavage and polyadenylation factor I subunit): implicated, TAS (Clp1<em1Slac>) PMID:34548404; TAS PMID:34548404; TAS (Clp1<tm1.1Pngr>) PMID:24766809 | implicated via orthology, IEA based on CLP1 (Hsa), cbc (Dme)

Disease: pontocerebellar hypoplasia type 10
A pontocerebellar hypoplasia that is characterized by severe developmental delays, progressive microcephaly, spasticity and seizure, has material basis in autosomal recessive inheritance of mutation in the CLP1 gene.
Identifier: DOID:0060279
Synonyms: PCH10
Parent terms: is a pontocerebellar hypoplasia
